# Nuclear Receptor-Mediated Signaling Pathway (GO:0141193)

Organism: Homo sapiens
Source: Enrichr library GO Biological Process 2026
Set type: genes annotated to a Gene Ontology biological process
Resource: http://www.geneontology.org/

Genes (33):
- ACTN4 (actinin alpha 4)
- ALOXE3 (arachidonate epidermal lipoxygenase 3)
- CALCOCO1 (calcium binding and coiled-coil domain 1)
- CYP24A1 (cytochrome P450 family 24 subfamily A member 1)
- ESR1 (estrogen receptor 1)
- FAM120B (family with sequence similarity 120 member B)
- GPER1 (G protein-coupled estrogen receptor 1)
- MED1 (mediator complex subunit 1)
- NCOA1 (nuclear receptor coactivator 1)
- NCOA2 (nuclear receptor coactivator 2)
- NCOA3 (nuclear receptor coactivator 3)
- NR1H4 (nuclear receptor subfamily 1 group H member 4)
- NR3C1 (nuclear receptor subfamily 3 group C member 1)
- NR3C2 (nuclear receptor subfamily 3 group C member 2)
- PDK3 (pyruvate dehydrogenase kinase 3)
- PGR (progesterone receptor)
- PIM1 (Pim-1 proto-oncogene, serine/threonine kinase)
- PLA2G10 (phospholipase A2 group X)
- PLPP1 (phospholipid phosphatase 1)
- PPARA (peroxisome proliferator activated receptor alpha)
- PPARG (peroxisome proliferator activated receptor gamma)
- RARA (retinoic acid receptor alpha)
- RARB (retinoic acid receptor beta)
- RARG (retinoic acid receptor gamma)
- RXRA (retinoid X receptor alpha)
- RXRB (retinoid X receptor beta)
- RXRG (retinoid X receptor gamma)
- SNW1 (SNW domain containing 1)
- SP100 (SP100 nuclear body protein)
- TBX1 (T-box transcription factor 1)
- THRA (thyroid hormone receptor alpha)
- THRB (thyroid hormone receptor beta)
- VDR (vitamin D receptor)
